Transcription factor: RXRG (retinoid X receptor gamma)
Species: Homo sapiens
Database: ChEA3 tissue library, lung
Content: genes co-expressed with the factor in samples of this tissue

Co-expressed genes (300):
ARHGAP36 PHOX2B NEUROG1 DCT PDC NPS IMPG2 ATOH7 ASS1P11 TLX2 PLPPR5 MYH6 OTX2 INSM2 RBP3 NEFM UBTFL2 RTN1 DAZ1 DAZ4 AGL AMER2 PLA2G12B DAZ2 MAB21L1
EPHA8 RP11-846F4.14 NGB POU3F4 NEUROD4 BARHL2 CAMKV RHBDL3 KLHL14 SP7 MAGEA11 SYP ELAVL2 DRD2 NSG2 HPCA RNASEH1P1 CNTFR CACNG5 ATP1A3 DACH1 FOXN4 CITED1 CTD-2012B7.1 DACT1
CBLN1 HEY2 UBTFL1 PEG3 IPO8 CDHR1 GNB3 DACH2 SPANXN2 DCC KIAA0408 PRIMA1 SMAD9 CCDC177 KLHDC8A ESRRG CELF3 PPFIA2 RNF182 TARDBPP2 SLC38A5 SEMA6A RP11-366M4.14 NRTN PHYHIPL
RCAN2 MEST SCG3 NELL1 NR2F1 PAGE1 GUCY2D CABP2 MMD2 CHRM4 OIT3 DCX CCDC144NL INSM1 KCNA1 ELAVL4 REC8 TMEM132E SLC17A6 UBTFL7 RAMP2 ELAPOR2 SP8 PGBD4P6 DNMT3L
TRIM9 SFTPA1 ROBO2 EDNRB TSPAN12 CADPS RASGRF1 MFSD2A LAMP3 PLA2G1B PEBP4 CLEC3B SELENBP1 SFTPD LGI3 XKR7 NTN3 CKMT1B SOWAHA PTPRD WIF1 VWA5B2 PPM1E SEMA6D ANKRD6
CCT7P2 KCNH3 NAPSA SSBP3 KRT9 MEP1B C14orf132 SFTA3 CRTAC1 PCDH12 RGS16 GRIA2 TSPAN9 VEGFD CACNA2D2 UNC5B MAP1B CA4 AC096949.1 ABCA3 MYO5B CDO1 SCN1A NPR1 SLC35F4
KIF5C EGFLAM RP11-844P9.2 CLEC14A GPC3 NHSL1 TLE2 HSPA12B SFTPC ATP2B3 RP11-235G24.2 BECN2 HLF WASF3 COQ8A AXIN2 ST6GALNAC5 IL34 EFS CPLX1 CYYR1 MTARC2 SNRPEP6 SELENOP SFTA2
SLIT1 CHODL HIGD1B PAX4 OTOP3 C4BPA CPB2 TMEM125 CTSH CALCRL GIMAP8 CABLES1 ERG NEFH LMO2 RAMP3 LIFR AC243790.1 ADH1B AQP1 KCNK3 CRMP1 GPD1L KCNC1 CDH5
NOL4 SH3GL2 TSPAN13 PDZD2 TMEM37 SFTPA2 KCNJ8 CDK5R2 RAI2 RALYL GRIA1 CGNL1 MMP28 SYN2 TMEM132C ZNF385B RBFOX1 DLC1 RASL12 OR9K1P HHIP RP3-422G23.4 TEK STXBP6 CABP7
PLA2G4F TMEM100 SLC6A4 EFCC1 GSTA4 NCAM2 SEMA3G MGAT3 ADAM22 ELSPBP1 FAM184A RP11-261B23.1 LRFN2 BLMH ADGRB3 ADGRF5 PIP5K1B ACADL SCN7A SLC34A2 C7 GPR62 UGT3A2 SCRT1 C2
SLC46A2 AQP4 CCDC92B FAM162B CRHR2 ROBO4 ARHGEF6 PRX PELI2 CCM2L ADCY8 SLC39A8 TAFA4 QRFPR CAT ACVRL1 KCNT2 RNASE1 ZNF423 GAP43 CKB MTURN TCIM IL33 GAGE12C
GAGE12D CLIC2 ARHGEF15 APLNR HSD17B4 SFTPB C1orf115 FXYD6 CD302 FOLR1 NPNT FHL5 F11 STXBP1 TMPRSS2 PPP2R5A TNNC1 TMT1A DMBT1 RP11-382H24.2 HYAL1 RXFP1 CD93 DISP1 EPAS1
